Organism: Homo sapiens
Source: Harmonizome dataset PFOCR Pathway Figure Associations 2024
Set type: pathway
Association: protein-pathway associations extracted from figures in published literature
Measurement: association by literature curation

Genes (16):
- BMP2 (bone morphogenetic protein 2)
- DYRK2 (dual specificity tyrosine phosphorylation regulated kinase 2)
- EDN3 (endothelin 3)
- ESR1 (estrogen receptor 1)
- FOXO3 (forkhead box O3)
- GHR (growth hormone receptor)
- IL18R1 (interleukin 18 receptor 1)
- LEPR (leptin receptor)
- NCOR2 (nuclear receptor corepressor 2)
- NFYB (nuclear transcription factor Y subunit beta)
- RPL11 (ribosomal protein L11)
- SCUBE2 (signal peptide, CUB domain and EGF like domain containing 2)
- TAP1 (transporter 1, ATP binding cassette subfamily B member)
- TCF7L2 (transcription factor 7 like 2)
- TP53 (tumor protein p53)
- WNT11 (Wnt family member 11)

Gene set: PMC10311893__F5
MRI-based breast cancer radiogenomics using RNA profiling: association with subtypes in a single-center prospective study (Pathway Figure Optical Character Recognition, )
Study: PMC10311893
Link: https://pfocr.wikipathways.org/figures/PMC10311893__F5.html
